Factor: lilli (lilliputian)
Species: Drosophila melanogaster
Database: ChIP-Atlas target genes
Method: ChIP-seq peaks within 1 kb of the transcription start site, averaged over public experiments; at most 1,000 genes are listed

Genes ranked by mean peak score (1000):
Zip71B, Tob, ORY, loaf, Nadk1a, Bcat, ZnT41F, Exn, Ptp99A, CG1628, bnl, CG6638, CG43078, Mnr, CG9547, Gdh, rut, caps, mthl14, E(bx), pdm3, RpS17, MTF-1, fsd, Pex13,
CG42724, CG10286, cv-2, dnt, par-1, mei-W68, pyr, fok, Lmpt, CG11791, CG34136, prtp, Oatp74D, CG6333, Amun, Atxn7, CG6154, Ald1, orb2, SCaMC, CG43783, betaTub60D, Nup153, CG9784, egl,
l(1)G0320, RpS28b, p, CG8036, CG8306, CG10492, nclb, CG30016, CG30015, Cdc42, daw, bowl, CG43711, Pfk, Rad51D, CG8046, nero, Tlk, Rala, Klp64D, Cyt-c1, CG1910, SNF4Agamma, CG7991, LpR2,
a, kra, SecS, CG7518, CG44194, CG17327, CG17292, CG14657, Zmynd8, pum, Su(var)2-HP2, Sec61beta, tsh, RhoGEF2, trol, alc, Kr-h1, CG8788, CG44286, ci, apt, Mhcl, Akt, eIF3l, bbg,
Nrx-IV, sick, fru, Debcl, Mekk1, Nup50, Asap, Vinc, Pdp1, CG14052, tral, sti, CG9932, blow, retm, frj, CG7255, vri, Myd88, zf30C, seq, Kdm4B, Imp, CG17724, Nf-YA,
NetA, CG9896, Srg3, CG32195, Bet3, dikar, Mur2B, cpo, CG32812, gro, caly, Diap1, Lipt1, CG44242, CG42837, Tollo, eIF4G2, CG33111, Gdi, CG33298, fwd, ClpX, IP3K1, conv, Sps1,
Gmap, DIP-epsilon, CG13982, Rsbp15, CG4860, Ppa, LanA, mld, CG2224, CDase, Eip75B, 14-3-3zeta, Atx2, Sec61alpha, CG5885, CG4598, mus312, mrva, CG42307, CG6356, psq, MFS3, Glut4EF, capt, Tango14,
RpL23A, bru2, baf, Cka, ssp3, CG6424, CG46315, vkg, CG8547, CG3408, Alp4, jing, Atpalpha, Glyp, CG4259, Col4a1, jigr1, mam, CG32982, mrt, CG1146, pAbp, Mbs, Tctp, SdhC,
CG6847, CG4497, e(y)3, Rcd-1, Pino, CG5953, Rtnl1, pyd, Sxl, Tdg, Pur-alpha, Ppt2, CG31743, dbr, CG11899, jdp, Tgi, CG30349, CCT8, D19B, CG43293, Unc-115a, Ilp8, RhoGAP18B, Tm1,
CG45218, tun, pod1, beta-Man, CG8249, C3G, kek1, Apoltp, COX7AL2, Sesn, CG46429, Timp, ttk, l(3)psg2, Mct1, CG14053, Tep4, D19A, CG7386, Inx2, CycE, CtBP, CG8031, ash2, Rabex-5,
lola, E(spl)m3-HLH, Alas, Tet, PAN3, CG32486, skd, CG7326, Dora, Naus, CG3358, Cys, CG8066, CG31313, jumu, RpS28a, Mgat2, Axn, Vps33B, Fur1, CG4496, CG32813, CG13204, Usp1, stmA,
aop, crol, Mmp1, pnt, Pepck1, Hr38, CG45087, robo2, sli, mtgo, mwh, LysB, mRpS16, jim, cg, Sox14, Mlc2, tna, RanBPM, Men, CG12896, sv, Svil, IP3K2, CG18135,
Vha16-1, trbd, dmt, Tmem214, Sema1a, Hers, Hph, ctp, chn, Bub1, Nin, CAP, Mvl, moody, Pu, Dph2, CG4286, CG14860, CG17065, CG11360, nsl1, Rab11, sktl, CG6106, Nuak,
jvl, eff, ben, scrib, plum, wech, eEF1alpha1, ERp60, sty, lilli, orion, NTPase, CG5853, fray, CG7694, CG11629, dnc, Not1, Nt5c, bin3, Dif, Hr3, CG46321, ro, pinta,
T48, Mad, pxb, wg, nej, Bicra, RpL7, Ripalpha, CkIIbeta, CG34376, CG34288, raw, loco, CG3036, CG2915, CG13631, wnd, ftz-f1, PI31, CG8155, Arf6, ADD1, Dsp1, CG13896, fd96Cb,
tara, CG31229, bel, Mapmodulin, Treh, CG5390, CG4968, lolal, CG31223, Adss, scny, cindr, btz, Ctps, CG45071, ALiX, CG4612, Brca2, Aps, alt, CG7655, Idgf2, CG5888, Vti1b, Vha100-2,
Glys, CycG, roq, fax, Serinc, Pp2B-14D, Df31, Sin3A, CG42329, kermit, Lpin, Fmr1, tacc, sm, sgll, dally, CG9920, CG2993, lama, Rox8, CG5986, CG46456, Sema1b, HPS4, CG42561,
Pdk1, CG42327, Abca3, bbx, ap, Mcr, Bsg, exex, TTLL4A, CG3788, gem, CG46319, CG3770, CG15861, elB, PAN2, AIMP1, Indy, CG42524, CG32369, sba, Ntan1, CG31141, abd-A, CG12502,
ana, eya, chb, Ac78C, c(3)G, Acyp2, Pfrx, CCHa2, CG8635, mask, Pcd, Hr39, CG34296, CG31626, Hnf4, UbcE2H, Sec61gamma, Reph, Pez, Dd, Cpr, CG9521, CG43693, CG1486, CG12237,
brk, TM4SF, Myo31DF, CG6094, sgl, mlt, CG10348, ey, Gs1, Eip74EF, Cul5, Tsp96F, SppL, HGTX, Gpdh3, CycA, CG6891, CG43342, CG42395, CG34149, CCKLR-17D3, PH4alphaEFB, mRpL2, FoxK, CG12054,
so, kis, stg, CG45544, eyg, CG6231, neur, jagn, hyx, Ugt316A1, Tbh, Sur-8, Sfxn2, RasGAP1, Gug, DPCoAC, CG6983, CG5180, CG34280, CG34279, CG2082, eIF2Bepsilon, Ocrl, hoip, Pka-C1,
CG8468, spi, knrl, Rab7, Epp, shep, kn, tup, slgA, rno, mri, Vsx1, GstD1, yin, unc-4, tyf, Tip60, CG2930, bi, CG33229, spas, Miro, CG4629, stwl, Tl,
Smox, Mef2, CG3919, B-H1, Strip, PyK, Gtpx, Polr3F, CG43736, subdued, ps, CG9674, srp, sax, galectin, Sp1, Nop17l, CG6163, smg, mib1, mRpL43, Tpst, Daxx, TP53INP, CG5087,
CG46311, CG31122, CG30183, CG10864, CG12768, cpx, Pgk, Bacc, mor, Hel89B, p130CAS, osa, C15, Sox21b, vari, Tapdelta, CG9328, Ets21C, mgl, spz, sca, pirk, cnn, Golgin97, Dpit47,
Adf1, ebd1, oc, dac, sr, GluProRS, AP-1sigma, ckn, Obp99b, vvl, dve, ara, snRNP-U1-C, Elp6, mura, gukh, Uba2, Tsp47F, RnpS1, GLS, Dic1, Cds, CLIP-190, Argk1, Tsp42Ee,
Tsp42Ed, caup, Uba1, peg, MESR6, Larp4B, toy, csw, CG33523, CG17544, Dlg5, CG4970, pb, spir, CG2765, slp1, sgg, nuf, lin-52, dod, PGRP-LA, Lim1, Doa, CanA-14F, CG34417,
CG15771, noc, mRpL48, CG42331, ena, ems, Reg-5, MED15, Idgf6, CG4297, bs, ast, S, HmgZ, Usp5, CG15098, BtbVII, wapl, vg, SteXh:CG42398, CkIalpha, CG33170, CG33169, mbc, Nup98-96,
slim, Ttd14, wit, Rtca, CG4199, CG13891, unpg, bun, Hyccin, CG2924, tin, emc, Raf, CG30456, foxo, RhoGDI, Gp150, Tmem131, CG8004, CG2201, ATPCL, Kank, Dfd, zfh1, Ip6k,
Kal1, Doc3, Eip78C, rdgA, hppy, RpS19b, Chsy, CG5854, CG43255, CG32512, CG11141, CG11127, disco, RhoGAP92B, Leash, Cyp309a1, CG14696, shn, Zasp52, Gdap2, CG13560, CG10038, nub, mRpS30, Paf-AHalpha,
CG11883, CG4733, Vha55, Snx3, PIG-Wb, Gk2, CG32407, PXo, CG42788, twi, CG14434, spen, phu, lz, btd, Taf1, Ste:CG33247, Ste:CG33243, Ste:CG33239, Ste:CG33237, Ste:CG33236, Sarm, RpL23, NimC4, Flo2,
Dis3, CG7458, Rrp5, CG32767, CG32590, CG31075, CG16779, CG13531, Charon, CHES-1-like, CG4887, mfas, klu, Kah, yem, mthl5, east, D, Ctl2, CG5916, Mic26-27, emp, coro, arm, CG3829,
pasi1, eIF4E1, arr, L, CG43102, disco-r, oxt, Sar1, CG13807, fl(2)d, Kdm2, CG13339, GstE12, mub, CG7900, grh, aralar1, RhoGAP71E, Hand, CG9663, CG7656, CG5290, Actn, mid, aru,
sqd, ari-1, Traf4, Cdep, CG43229, CG43051, AdamTS-A, Vsx2, InR, CG6006, TfAP-2, Ste12DOR, Rubicon, Pde8, IntS6, Cnx99A, atos, dsx, Rel, Nmdmc, Mst85C, M7BP, Sobp, HDAC6, Cirl,
CG9114, CG8642, CG32032, corto, CG10543, Psc, kay, Fem-1, Men-b, CG7029, CG6051, Phm, Pask, CG7627, CG33474, CG11825, Rpp20, RpL34b, Nelf-A, Nedd4, COX6B, CG8132, CG33932, CG3337, CG32267,
CG18809, CG14971, KP78b, KP78a, Su(z)2, Prx6b, zfh2, numb, mthl3, Wdr62, Sox15, Snoo, RpS29, Pp1-Y1, Mlp84B, Mcad, Edg84A, CG7231, CG31816, CG1354, Ank2, salr, CG33502, CG32857, CG32500,
cnc, alpha-Catr, Hsp70Ba, CG16787, unc-5, hry, Plc21C, Atox1, CG10914, lbl, PCB, sowah, gl, gce, fbp, RapGAP1, CG5292, CG17896, CG17778, l(3)73Ah, Ubi-p63E, Drgx, CG32163, fng, Ubc10,
Smurf, CG5033, CG30105, sens-2, cv, bab2, otp, cib, ITP, pes, nrv1, RNASEK, CG13813, CG1090, twin, grn, cav, Doc1, Cyfip, Mettl3, KrT95D, Fkbp39, tsr, sei, Hacd1,
CG30377, Rpn8, tey, H15, trio, CG9205, CG4822, AGO1, zpg, yata, spri, mRpS6, lbk, Top1, Rexo5, Mpcp2, Cip4, CG43246, CG3961, CG11961, CG10731, ATPsyngamma, udd, Dll, Cul4,
mab-21, Ufd1, Slu7, Pkc98E, NaPi-III, rib, bcd, mys, mRpL35, heph, fs(1)h, ctrip, amon, Sirt4, Mitofilin, Mdh2, CG7168, CG4119, CG33453, CG2003, CG17839, sbb, ppk29, eEF5, CG14502,
Baldspot, sol, mrj, OdsH, CG46385, chic, cwo, Hsp70Bc, CG4766, CG3744, CG31381, CG11089, Amph, ths, repo, mRpL11, Ubc6, Rpn1, Ir48c, HtrA2, CG4928, nvy, SPoCk, Gpo1, CG7530
